mucolipidosis II alpha/beta
Mus musculus, Rat Genome Database disease ontology annotations

A mucolipidosis that is characterized by short stature, skeletal abnormalities, cardiomegaly, and developmental delay, caused by a defect in proper lysosomal enzyme phosphorylation and localization, which results in accumulation of lysosomal substrates, and that has material basis in homozygous or compound heterozygous mutation in the GNPTAB gene.

Identifier: DOID:0080070
Synonyms: ICD; I-cell disease; I-cell diseases; inclusion-cell disease; mcolipidosis II alpha/beta; ML II
Parent terms: is a mucolipidosis; is a glycoproteinosis; is a Multiple Abnormalities
Evidence codes: IAGP association of genotype and phenotype; ISO sequence orthology

Genes annotated directly (2):
- Gnptab (N-acetylglucosamine-1-phosphate transferase, alpha and beta subunits): IAGP from MouseDO; ISO from OMIM; ISO from ClinVar PMID:15633164; 1 more
- Gnptg (N-acetylglucosamine-1-phosphotransferase, gamma subunit): ISO from ClinVar
